# PMC7730811-13148 2020 983 MOESM1 ESM.xlsx-Table S13B HNF1B Targets Genes-Table S13B HNF1B Targets Genes HNF1B

Organism: Homo sapiens
Source: Enrichr library Rummagene transcription factors
Set type: gene sets mined from supplementary tables of open-access papers
Resource: https://rummagene.com/

Genes (16):
- CD44 (CD44 molecule (IN blood group))
- NID2 (nidogen 2)
- UGT1A9 (UDP glucuronosyltransferase family 1 member A9)
- ID1 (inhibitor of DNA binding 1)
- HNF4A (hepatocyte nuclear factor 4 alpha)
- FN1 (fibronectin 1)
- SGK2 (serum/glucocorticoid regulated kinase 2)
- UGT1A8 (UDP glucuronosyltransferase family 1 member A8)
- ITGB6 (integrin subunit beta 6)
- PTGIS (prostaglandin I2 synthase)
- MPZL2 (myelin protein zero like 2)
- AXIN2 (axin 2)
- CLDN7 (claudin 7)
- UGT1A7 (UDP glucuronosyltransferase family 1 member A7)
- UGT1A10 (UDP glucuronosyltransferase family 1 member A10)
- NR5A2 (nuclear receptor subfamily 5 group A member 2)

Study: PMC7730811
